Organism: Mus musculus
Source: Enrichr library CellMarker 2024
Set type: marker genes of a cell type
Resource: http://bio-bigdata.hrbmu.edu.cn/CellMarker/

Genes (9):
- Bsg (basigin)
- Cd109 (CD109 antigen)
- Cd40lg (CD40 ligand)
- Itga2b (integrin alpha 2b)
- Itgav (integrin alpha V)
- Itgb3 (integrin beta 3)
- Kit (Kit proto-oncogene receptor tyrosine kinase)
- Selp (selectin, platelet)
- Slamf1 (signaling lymphocytic activation molecule family member 1)

Gene set: Megakaryocyte Undefined Mouse
